Cell type: Effector T(Teff) cell, Lung, Non-small Cell Lung Cancer
Species: Homo sapiens
Database: CellMarker 2.0
Cell Ontology: CL:0000911
Papers: Clonally expanded EOMES + Tr1-like cells in primary and metastatic tumors are associated with disease progression. Nature immunology 2021 (PMID 34017124)
Tissue: Lung
Condition: Non-small Cell Lung Cancer

Marker genes (2):
- PDCD1 (programmed cell death 1): reported as PD1; experiment (PMID 34017124)
- CCR5 (C-C motif chemokine receptor 5): experiment (PMID 34017124)
